microRNA set: CACAGUG
Species: Gallus gallus
Database: miEAA, miRBase Seed family mature

microRNAs (1):
gga-miR-128-3p
